cerebellar mossy fiber
Bos taurus, Gene Ontology annotations

An axon arising from cerebellar projecting cells in the cochlea, vestibular nuclei, spinal cord, reticular formation, cerebellar nuclei and basilar pontine nuclei. Mossy fibers enter through all three cerebellar peduncles and send collaterals to the deep cerebellar nuclei, then branch in the white matter and terminate in the granule cell layer. Through this branching, a given mossy fiber can innervate several folia. Mossy fibers synapse on granule cells. The synaptic contacts are made at enlargements along the length of the mossy fiber called mossy fiber rosettes. The enlargements of the rosettes give the axons a mossy-looking appearance in Golgi stained preparations.

Identifier: GO:0044300
Synonyms: cerebellar mossy fibre
Parent terms: is a axon
Aspect: cellular component
Evidence codes: IEA electronic annotation; ISS sequence or structural similarity

Genes annotated directly (1):
- NFIB (nuclear factor I B): located in, ISS

Genes annotated directly: located in, IEA (4):
LRRC4B, DLG4, SLC17A7, DAB2IP
